# L-alanine transmembrane transport

Organism: Mus musculus
Source: Gene Ontology annotations
Aspect: biological process
Evidence codes: IDA direct assay; IEA electronic annotation; ISO sequence orthology

The directed movement of L-alanine across a membrane by means of some agent such as a transporter or a pore.

Genes annotated directly (2):
- Slc38a5 (solute carrier family 38, member 5): involved in, IEA; ISO
- Slc38a4 (solute carrier family 38, member 4): involved in, IDA PMID:23451088

Further genes annotated to more specific terms (3):
Slc3a2 Slc7a8 Slc1a4

Identifier: GO:1904557
Parent terms: is a L-alanine transport; is a L-alpha-amino acid transmembrane transport
Child terms with annotated genes: L-alanine import across plasma membrane (4)
